PD188469
Homo sapiens, Probes & Drugs

Targets (4):
- CA2 (carbonic anhydrase 2): biochemical pActivity 4.2
- MTCA1: biochemical pActivity 5.11
- CA12 (carbonic anhydrase 12): cellular pActivity 5.23
- CA9 (carbonic anhydrase 9): cellular pActivity 5.23
